Structure: penile urethra
Species: Mus musculus
Database: Alliance of Genome Resources curated wild-type expression
Description: The penile urethra (PNUR) (syn: external urethra of male) (TS:25-TS:28) is comprised of epithelium of penile urethra. Epithelium of penile urethra (TS:25-TS:28) derived from epithelium of phallic urethra of male/female (TS:21-TS:24). The urethral plate epithelium of male (syn: distal urethral epithelium of male; urethral plate) completely canalises by TS:25 and the plate is no longer present in males from TS:25. By TS:25, the penile urethra opens at the urethral meatus of penile urethra (syn: urethral opening of male) and the proximal urethral meatus has closed. The penile urethra is anatomically located, centrally within the penis and is surrounded by the tissue of the penis, therefore only the epithelial components are necessary parts of penile urethra.
Identifier: EMAPA:30944
Parent terms: part of penis; part of urethra of male
Child terms with annotated genes: epithelium of penile urethra (4)
Aspect: anatomical structure

Genes expressed here (2):
- Ar (androgen receptor): (TS26, immunohistochemistry) PMID:11735006
- Kctd13 (potassium channel tetramerisation domain containing 13): (TS28, immunohistochemistry) PMID:36196997

Further genes annotated to more specific terms (3):
Fkbp4, Krt14, Dgkk
